# 3-mercaptopyruvate sulfurtransferase activity

Organism: Mus musculus
Source: Gene Ontology annotations
Aspect: molecular function
Evidence codes: EXP inferred from experiment; IBA biological aspect of ancestor; IDA direct assay; IEA electronic annotation; IMP mutant phenotype; ISO sequence orthology

Catalysis of the reaction: 2-oxo-3-sulfanylpropanoate + [thioredoxin]-dithiol = [thioredoxin]-disulfide + hydrogen sulfide + pyruvate + H+. Note that 2-oxo-3-sulfanylpropanoate is also known as 3-mercaptopyruvate.

Genes annotated directly (1):
- Mpst (mercaptopyruvate sulfurtransferase): enables, EXP PMID:18855522; IMP PMID:23759691; IDA PMID:28079151; IEA; 2 more

Identifier: GO:0016784
Synonyms: 3-mercaptopyruvate sulphurtransferase activity; mercaptopyruvate sulfurtransferase activity
Parent terms: is a sulfurtransferase activity
